Disease: autosomal dominant limb-girdle muscular dystrophy type 1
Species: Rattus norvegicus
Database: Alliance of Genome Resources disease annotations
Description: An autosomal dominant limb-girdle muscular dystrophy that has material basis in heterozygous mutation in the DNAJB6 gene on chromosome 7q36.
Identifier: DOID:0110305
Synonyms: autosomal dominant limb-girdle muscular dystrophy 1; AUTOSOMAL DOMINANT LIMB-GIRDLE MUSCULAR DYSTROPHY TYPE 1D (DNAJB6); autosomal dominant limb-girdle muscular dystrophy type 1E; LGMD1D; LGMD1E; LGMDD1
Parent terms: is a autosomal dominant limb-girdle muscular dystrophy
Evidence codes: IEA electronic annotation

Associated genes (10):
- Dnajb1 (DnaJ heat shock protein family (Hsp40) member B1): implicated via orthology, IEA based on SIS1 (Sce)
- Dnajb13 (DnaJ heat shock protein family (Hsp40) member B13): implicated via orthology, IEA based on SIS1 (Sce)
- Dnajb2 (DnaJ heat shock protein family (Hsp40) member B2): implicated via orthology, IEA based on mrj (Dme)
- Dnajb3 (DnaJ heat shock protein family (Hsp40) member B3): implicated via orthology, IEA based on mrj (Dme)
- Dnajb4 (DnaJ heat shock protein family (Hsp40) member B4): implicated via orthology, IEA based on SIS1 (Sce)
- Dnajb5 (DnaJ heat shock protein family (Hsp40) member B5): implicated via orthology, IEA based on SIS1 (Sce)
- Dnajb6 (DnaJ heat shock protein family (Hsp40) member B6): implicated via orthology, IEA based on DNAJB6 (Hsa), mrj (Dme)
- Dnajb6-ps10 (DnaJ heat shock protein family (Hsp40) member B6, pseudogene 10): implicated via orthology, IEA based on DNAJB6 (Hsa), mrj (Dme)
- Dnajb7 (DnaJ heat shock protein family (Hsp40) member B7): implicated via orthology, IEA based on mrj (Dme)
- Dnajb8 (DnaJ heat shock protein family (Hsp40) member B8): implicated via orthology, IEA based on mrj (Dme)
